NKX2-2 (Homo sapiens): relations recorded in curated interaction databases

NKX2-2 interacts with HDAC1 (BioGRID) [PMID 15695521]; IFNL1 (IntAct) [PMID 33179750]; IL15 (IntAct) [PMID 33179750]; IL17B (IntAct) [PMID 33179750]; OLIG2 (HPRD) [PMID 14573534]; SIN3A (BioGRID) [PMID 15695521]; XCL2 (IntAct) [PMID 33179750].